Organism: Homo sapiens
Source: Enrichr library Virus-Host PPI P-HIPSTer 2020
Set type: human proteins that interact, or are predicted to interact, with a virus or viral protein
Resource: http://phipster.org/

Genes (39):
EP300, BRCA1, WASF1, EVL, CD8A, HSP90AA1, YWHAE, STAT1, CSNK2A1, YWHAQ, YWHAG, CDK2, GRB2, VARS1, DIAPH1, ARHGEF11, ATM, SYVN1, YWHAB, FN1, EZR, YWHAH, FMNL1, SFN, ELAVL1,
FASLG, BRD4, SRC, ARHGEF4, PFAS, YLPM1, LRRK2, YWHAZ, STAT3, U2AF2, BAG3, SRPK2, GSK3B, BRDT

Gene set: Human papillomavirus 139 regulatory protein (gene: E2)
